Organism: Homo sapiens
Source: DSigDB
Evidence: PubChem bioassay activity

Targets (4):
- ABCB1 (ATP binding cassette subfamily B member 1)
- BAZ2B (bromodomain adjacent to zinc finger domain 2B): Potency 89.1251 uM
- CYP3A4 (cytochrome P450 family 3 subfamily A member 4): Potency 12.5893 uM; Potency 25.1189 uM
- PAFAH2 (platelet activating factor acetylhydrolase 2)

Compound: benzthiazide
